Disease: familial hyperaldosteronism IV
Species: Caenorhabditis elegans
Database: Alliance of Genome Resources disease annotations
Description: A familial hyperaldosteronism that has material basis in heterozygous mutation in the CACNA1H gene on chromosome 16p13.
Identifier: DOID:0061250
Synonyms: ALDOSTERONISM, PRIMARY, AND HYPERTENSION; Familial Hyperaldosteronism, Type IV; FH IV; HALD4
Parent terms: is a autosomal dominant disease; is a familial hyperaldosteronism
Evidence codes: IEA electronic annotation

Associated genes (1):
- cca-1 (Voltage-dependent T-type calcium channel subunit alpha): implicated via orthology, IEA based on CACNA1H (Hsa)
